Organism: Saccharomyces cerevisiae S288C
Source: Gene Ontology annotations
Aspect: molecular function
Evidence codes: IBA biological aspect of ancestor; IDA direct assay; IEA electronic annotation; IMP mutant phenotype; ISS sequence or structural similarity; RCA reviewed computational analysis

Genes annotated directly (1):
- GUK1: enables, IMP PMID:11063676; IDA PMID:1334480; IMP PMID:1334480; IEA; 6 more

GO term: GMP kinase activity
Catalysis of the reaction: ATP + GMP = ADP + GDP.
Identifier: GO:0004385
Parent terms: is a nucleoside monophosphate kinase activity
